Organism: Bos taurus
Source: Gene Ontology annotations
Aspect: biological process
Evidence codes: IEA electronic annotation; ISS sequence or structural similarity

Genes annotated directly (3):
- PIN1 (peptidylprolyl cis/trans isomerase, NIMA-interacting 1): involved in, ISS
- SLC7A10 (solute carrier family 7 member 10): involved in, IEA
- FLCN (folliculin): involved in, ISS; IEA

GO term: negative regulation of brown fat cell differentiation
Any process that stops, prevents or reduces the frequency, rate or extent of brown fat cell differentiation.
Identifier: GO:1903444
Synonyms: down regulation of brown adipocyte cell differentiation; down regulation of brown adipocyte differentiation; down regulation of brown fat cell differentiation; down-regulation of brown adipocyte cell differentiation; down-regulation of brown adipocyte differentiation; down-regulation of brown fat cell differentiation
Parent terms: is a negative regulation of fat cell differentiation; is a regulation of brown fat cell differentiation
Regulates: negatively regulates brown fat cell differentiation
